Myf5 (myogenic factor 5)
Mus musculus, TFLink, small-scale evidence

Targets (10):
- Myh7b (myosin, heavy chain 7B, cardiac muscle, beta): inferred by curator [TRRUST]; PMID 29087512, 22638570
- Myog (myogenin): inferred by curator [TRRUST]; PMID 1659574, 29087512
- Sp7 (Sp7 transcription factor 7): inferred by curator [TRRUST]; PMID 18372333, 29087512
- Des (desmin): chromatin immunoprecipitation assay, inferred by curator [GTRD, TRRUST]; PMID 8062833, 29087512, 27924024
- Trp73 (transformation related protein 73): inferred by curator [TRRUST]; PMID 16007124, 29087512
- Myf6 (myogenic factor 6): inferred by curator [ORegAnno, PAZAR, TRRUST]; PMID 29087512, 18971253, 7852366, 26578589
- Myod1 (myogenic differentiation 1): chromatin immunoprecipitation assay, inferred by curator [GTRD, TRRUST]; PMID 20978076, 29087512, 27924024
- Rb1 (RB transcriptional corepressor 1): inferred by curator [TRRUST]; PMID 12105204, 29087512
- Cdkn1a (cyclin dependent kinase inhibitor 1A): chromatin immunoprecipitation assay, inferred by curator [GTRD, TRRUST]; PMID 12105204, 29087512, 27924024
- Ccnd3 (cyclin D3): chromatin immunoprecipitation assay, inferred by curator [GTRD, TRRUST]; PMID 12105204, 29087512, 27924024
